# Squamous Cell Carcinoma Of Penis

Organism: Homo sapiens
Source: Harmonizome dataset DisGeNET Gene-Disease Associations
Set type: disease
Association: gene-disease associations curated from genetic association studies
Measurement: genetic association by data aggregation from genome-wide association and other genetic association studies

Genes (35):
- AKT1 (AKT serine/threonine kinase 1)
- ANXA1 (annexin A1)
- APOBEC3A (apolipoprotein B mRNA editing enzyme catalytic subunit 3A)
- ARID1A (AT-rich interaction domain 1A)
- ATM (ATM serine/threonine kinase)
- BRAF (B-Raf proto-oncogene, serine/threonine kinase)
- BRCA2 (BRCA2 DNA repair associated)
- CCND1 (cyclin D1)
- CD109 (CD109 molecule)
- CD274 (CD274 molecule)
- CD82 (CD82 molecule)
- CDKN2A (cyclin dependent kinase inhibitor 2A)
- CSN1S1 (casein alpha s1)
- EGFR (epidermal growth factor receptor)
- ERBB2 (erb-b2 receptor tyrosine kinase 2)
- FHIT (fragile histidine triad diadenosine triphosphatase)
- FSD1 (fibronectin type III and SPRY domain containing 1)
- FSD1L (fibronectin type III and SPRY domain containing 1 like)
- GPS1 (G protein pathway suppressor 1)
- HDGF (heparin binding growth factor)
- HRAS (HRas proto-oncogene, GTPase)
- IGF1R (insulin like growth factor 1 receptor)
- IGFBP2 (insulin like growth factor binding protein 2)
- LAMC2 (laminin subunit gamma 2)
- MTOR (mechanistic target of rapamycin kinase)
- MYC (MYC proto-oncogene, bHLH transcription factor)
- PIK3CA (phosphatidylinositol-4,5-bisphosphate 3-kinase catalytic subunit alpha)
- PIK3CB (phosphatidylinositol-4,5-bisphosphate 3-kinase catalytic subunit beta)
- PIK3CD (phosphatidylinositol-4,5-bisphosphate 3-kinase catalytic subunit delta)
- PIK3CG (phosphatidylinositol-4,5-bisphosphate 3-kinase catalytic subunit gamma)
- PTEN (phosphatase and tensin homolog)
- RASSF1 (Ras association domain family member 1)
- THBS1 (thrombospondin 1)
- TP53 (tumor protein p53)
- VEGFA (vascular endothelial growth factor A)

Link: https://www.disgenet.org/browser/0/1/0/C0238348
